NFATC4 (nuclear factor of activated T cells 4)
Homo sapiens, DoRothEA, low-confidence levels D and E

Confidence scale: A (highest, curated) to E (lowest, predicted from motifs or co-expression)

Confidence E, positive mode of regulation (1174):
AAAS, ABCA10, ABCA6, ABCA9, ABL1, ABL2, ACACA, ACD, ACIN1, ACSL5, ACTR2, ADA, ADAM10, ADAM33, ADAMTS10, ADAMTS2, ADAMTS7, ADAMTSL4, ADARB1, ADCY4, ADCY5, ADCY6, ADGRL3, ADGRL4, ADISSP,
AEBP1, AFG1L, AFP, AGAP3, AGER, AGPAT4, AHDC1, AIP, AK9, AKAP19, AKIP1, AKNA, AKT3, ALCAM, ALKBH8, AMBP, AMPH, ANGPTL1, ANK3, ANKDD1A, ANKFN1, ANKRD10, ANKRD13B, ANKRD13D, ANKRD53,
ANKS1A, AOC3, AP1G2, AP2A1, AP2A2, APBB1, APBB2, ARAP1, ARAP3, ARF6, ARFGAP1, ARFGAP2, ARHGAP20, ARHGAP33, ARHGAP6, ARHGEF1, ARHGEF15, ARHGEF17, ARHGEF25, ARHGEF40, ARID4B, ARL17B, ARMC2, ARMC9, ARMCX1,
ARMCX2, ARNT, ARTN, ASAP3, ASB18, ASIC1, ATN1, ATP2B1, ATP5F1E, ATP6V1H, ATP8B2, AXL, B3GNT9, B4GALNT1, BAX, BBS5, BCAS3, BCDIN3D, BCHE, BCORL1, BDKRB1, BEST1, BEX1, BICC1, BIN1,
BMERB1, BMP1, BOC, BOD1, BRI3BP, BRIX1, BRSK1, BRSK2, BTBD19, BTBD3, BTBD7, C12orf57, C16orf86, C19orf44, C1orf162, C1orf54, C1QTNF3, C1R, C1S, C2orf92, C9orf153, C9orf40, C9orf57, CA11, CABS1,
CACNA1H, CACNA2D4, CACNB1, CACNB3, CADM2, CALHM2, CAMK1, CAND1, CAPN11, CAPN3, CAPN6, CARD19, CASKIN2, CASTOR3P, CATIP, CAVIN1, CBLN3, CBY1, CC2D2B, CCDC116, CCDC13, CCDC149, CCDC30, CCDC74A, CCDC74B,
CCDC78, CCDC8, CCDC92, CCHCR1, CCL20, CCL8, CCNB3, CCND2, CCNL2, CCR10, CCS, CD37, CD81, CDC25B, CDC42EP5, CDHR4, CDK1, CDK5RAP3, CDK9, CDKN2C, CDR2L, CECR2, CENPP, CENPT, CEP126,
CEP164, CEP170, CEP85, CEP89, CERCAM, CERS5, CFAP300, CFAP91, CFH, CFHR4, CHCHD7, CHD3, CHD8, CHML, CHN2, CHORDC1, CHRD, CHRNA6, CHST3, CIDEB, CIT, CLASRP, CLCN3, CLDN11, CLDN15,
CLEC11A, CLEC3A, CLIP3, CLK3, CLOCK, CLSTN3, CMTM3, CNOT12, CNOT3, CNPY4, CNRIP1, CNTLN, CNTN1, CNTNAP1, CNTROB, COBLL1, COG6, COL16A1, COL1A1, COL25A1, COL5A1, COL5A3, COL6A1, COL6A2, COLQ,
CORO2B, CORO6, CORO7, COX7A1, COXFA4L2, CPEB1, CPLX1, CPLX2, CPNE1, CPT1C, CRAMP1, CRIP2, CRISP1, CRMP1, CROCC, CRYBG1, CSDC2, CSF1R, CSF3R, CSMD1, CSPG4, CTSK, CTTN, CTXN3, CX3CL1,
CXXC1, CYGB, CYLC1, CYLC2, CYLD, CYP20A1, CZIB, DAB2IP, DAGLB, DBN1, DBNDD2, DBR1, DCAKD, DCN, DEFB125, DENND2A, DENND3, DENND4B, DENND5A, DIP2A, DIXDC1, DLAT, DLG2, DLG4, DMPK,
DNAI4, DNAJC19, DNHD1, DNM1, DOCK11, DOK1, DOP1B, DPH7, DPPA3, DPY19L1, DPY19L2, DPYSL2, DSE, DTD2, DTX3, DUSP6, DXO, DYNC2I1, DYNLRB2, DYRK1A, DZIP1, DZIP1L, EBF1, EBF4, ECE1,
ECT2, EFEMP2, EFS, EGFL7, EGFL8, EGLN2, EHD2, EIF4EBP2, ELK4, ELP1, EMILIN1, ENKD1, ENO2, ENOPH1, ENTPD1, ENTPD5, EPB41L2, EPM2A, EPOR, EPPIN, EPPIN-WFDC6, EPS8, ERAP1, ERICH6B, ESRRG,
ETNK1, ETV1, EVA1B, EVI5, EZH1, FABP1, FADS3, FAM110B, FAM120A, FAM131A, FAM135A, FAM162B, FAM193B, FAM20A, FAM50A, FAM8A1, FANCM, FBLN1, FBLN5, FBLN7, FBXL2, FBXL7, FBXO17, FBXO2, FBXO24,
FBXO44, FCGRT, FCHSD1, FCRL6, FES, FEZ1, FEZF1, FGD1, FGFR1, FGFR4, FGL1, FHIP2B, FHOD1, FKBP10, FKBP1B, FLT3LG, FMNL3, FMO1, FMO3, FMOD, FOXP1, FOXRED2, FRA10AC1, FRMD3, FSAF1,
FST, FSTL3, FTL, FXYD1, FXYD2, FXYD5, FXYD7, FZD4, GABBR1, GAREM2, GART, GAS6, GASK1A, GATA2, GBGT1, GCK, GDF11, GDI1, GDPD5, GFPT2, GGT5, GGT7, GHITM, GJA8, GLI2,
GLRA4, GLS, GLT8D2, GNAS, GNB3, GNE, GNL1, GON4L, GPHB5, GPR153, GPR161, GPR162, GPR173, GPR65, GPRC5A, GPRC5C, GPSM1, GRAMD1A, GRB10, GRHL3, GRIK5, GRK5, GRM6, GRTP1, GSDMD,
GSS, GUCY1A1, GYPC, GZF1, H4C4, HAGHL, HAS3, HCFC1R1, HDAC6, HDAC7, HDIP1, HEATR5A, HECTD1, HERC4, HES1, HFM1, HHIPL1, HIKESHI, HLA-DQB1, HLTF, HLX, HMBOX1, HMG20B, HOXB2, HOXB3,
HOXC6, HOXD9, HSD17B14, HSF4, HSPA12A, HSPA12B, HSPA1B, HSPB6, HSPG2, HTN1, HTN3, HTR2A, HTR3A, HTRA1, HTRA3, IARS1, ICA1L, ID3, ID4, IFFO1, IFI27L2, IFIT1B, IFNGR1, IFT122, IFT140,
IFT81, IGFBP4, IKZF1, IL17RC, IL3RA, IMPA1, INAFM1, INF2, INPP5B, INPP5E, INPPL1, INSYN1, INTS11, INTS13, IQCK, IRAG1, IRF3, IRF4, IRGQ, ISLR, ISYNA1, ITGA4, ITGA5, ITGA7, KANK2,
KCND1, KCNE4, KCNIP2, KCNIP3, KCNJ8, KCNMB2, KCNQ4, KCNT2, KCTD10, KCTD15, KCTD17, KIAA1614, KIAA1755, KIF5B, KIF7, KLC1, KLC2, KLHL12, KLRC2, KLRC3, KMT5C, KRABD3, KRT222, KRTAP2-4, KRTAP5-8,
KRTAP6-1, KRTAP6-2, KSR1, LAMA5, LAMB2, LAMC3, LARP6, LCAT, LCORL, LDLRAD2, LENG8, LETM2, LGI4, LHFPL6, LIMS2, LIN7A, LINGO2, LMBR1L, LMO3, LOX, LOXL3, LPCAT1, LRCH2, LRP1, LRP3,
LRRC20, LRRC4C, LRRK2, LRSAM1, LSMEM1, LTB4R, LTBP3, LTN1, LUC7L, LUM, LURAP1, LZTS2, MACF1, MACROD2, MAGEA2, MAGEA3, MAGEA6, MAMDC2, MAMLD1, MAP3K12, MAP3K7CL, MAPK11, MAPK12, MAPK15, MAPK8IP3,
MARCHF10, MARCHF7, MARK1, MARVELD1, MAST2, MAST3, MATCAP1, MCF2L, MCF2L2, MCRIP1, MDGA1, MEIS1, MEIS3, MEST, MEX3B, MFAP2, MFSD11, MGP, MIA2, MIB2, MICAL1, MINAR1, MINDY4, MIPEP, MITD1,
MLLT1, MMP17, MMP2, MMP23B, MOB2, MOBP, MOCS1, MON2, MOV10, MPP2, MRGPRF, MRPL30, MRPS24, MSH6, MTFP1, MTMR11, MUS81, MXRA8, MYH1, MYO15A, MYO15B, MYO1B, MYO9B, MYOM1, MZF1,
N4BP2L2, NAALADL1, NAB2, NACAD, NADK, NASP, NAT14, NAXD, NBEAL2, NBL1, NBN, NBPF11, NBPF12, NCAM2, NCF4, NCKAP5L, NDUFAF4, NECAB3, NET1, NEURL1B, NEXN, NFASC, NFATC1, NFIA, NFYC,
NHLRC2, NISCH, NKG7, NKX2-3, NLGN2, NLGN3, NLRP1, NMD3, NME4, NOD1, NOTCH3, NOVA1, NOX3, NPDC1, NPEPPS, NPHP1, NPHP3, NPIPA3, NPR1, NPR2, NPVF, NR1H3, NR2F1, NRCAM, NRG4,
NRSN2, NSMF, NT5E, NUMBL, NUPR1, OAZ2, OBSL1, OGFR, OGG1, OLFML3, OMD, OMG, OPN1SW, OPTC, OR14A16, OR3A2, OR4C15, OR4C3, OR52N5, OR56A1, OR7C1, OR9Q2, OSBPL3, OSBPL5, OSBPL7,
OSR2, OTOR, OTUD5, OXA1L, P3H1, P3H3, P3H4, P4HTM, PABPN1, PACS2, PAGE2, PAGR1, PALM, PAMR1, PAPLN, PAPPA, PAPSS1, PARP14, PAXX, PBX2, PCDH15, PCDH18, PCDHA12, PCDHB14, PCED1A,
PCGF2, PCNX3, PDE1B, PDE2A, PDE4A, PDE7A, PDGFRB, PDIA3, PDLIM7, PDPR, PDZD4, PDZD7, PEAR1, PFKM, PGGHG, PHC1, PHF1, PHF19, PHF21A, PHLDA3, PHLDB1, PHLPP2, PHYKPL, PIAS3, PINLYP,
PIP5K1C, PIWIL4, PKD1, PKDCC, PKN3, PLCG1, PLEKHA5, PLEKHG2, PLEKHH2, PLEKHO1, PLOD3, PLPP1, PLPP7, PLPPR2, PLXDC1, PLXNA3, PLXNB3, PLXND1, PML, PODN, POFUT2, POGLUT2, POLD3, POLR2H, POTEE,
POU3F3, POU6F1, PPFIA2, PPHLN1, PPM1F, PPM1M, PPP1R12C, PPP1R14A, PPP1R3F, PPP2R5B, PPP6R3, PPT2, PPT2-EGFL8, PRAF2, PRCD, PRICKLE2, PRIMA1, PRKACB, PRKN, PRMT5, PRPF40B, PRR14, PRR5-ARHGAP8, PRRT1, PRRT2,
PRSS53, PRTFDC1, PSD3, PSD4, PTDSS2, PTH1R, PTOV1, PTP4A3, PTPDC1, PTPRS, PXDC1, PXDN, PXN, PXYLP1, RAB11A, RAB11FIP3, RAB13, RAB29, RAB2A, RAB34, RAB3IL1, RACGAP1, RAD17, RADIL, RAPGEF3,
RAPGEF4, RARRES2, RASGRP2, RASL12, RBFOX1, RBM14, RBM14-RBM4, RBM33, RBM6, RBM8A, RBMS2, RBMY1F, RBPMS, RCN3, REEP2, REM1, RENBP, RGL2, RGL3, RHBDF1, RHOC, RHOJ, RHPN1, RIMKLB, RING1,
RIPK2, RIPOR1, RIPOR3, RNASEH2C, RNF103-CHMP3, RNF111, RNF112, RNF113A, RNF146, RNF166, RNF212B, RNF215, RNF217, ROBO3, RPRD2, RRAS, RTL5, RTL8C, RTN2, RUFY1, RUSC1, RUSC2, RXRB, S100A13, S100A2,
S1PR2, SAFB2, SAMD11, SAMD14, SAMD5, SATB2, SAXO1, SAXO4, SC5D, SCAF4, SCARF1, SCARF2, SCN1B, SCRT2, SDF2, SDF2L1, SEC16A, SEC23B, SELENOW, SEMA3A, SEMA3B, SEMA4C, SEMA4F, SEMA6C, SEPHS1,
SEPHS2, SEPTIN4, SEPTIN5, SERPINB4, SERPING1, SERTAD3, SETMAR, SF3B1, SFRP2, SFXN3, SGCA, SGCZ, SGPL1, SGPP2, SGSM2, SH3PXD2A, SH3PXD2B, SH3YL1, SHANK3, SHC2, SHE, SHF, SHFL, SIPA1, SIPA1L1,
SIX5, SLA, SLC12A4, SLC12A7, SLC15A3, SLC16A2, SLC16A4, SLC1A7, SLC22A14, SLC22A17, SLC24A5, SLC25A27, SLC25A28, SLC25A29, SLC26A10P, SLC26A6, SLC27A1, SLC27A3, SLC29A1, SLC35A1, SLC35G2, SLC39A13, SLC43A1, SLC43A3, SLC45A1,
SLC4A2, SLC4A3, SLC6A16, SLC75A1, SLC9A5, SLCO1B3, SLFN11, SLITRK2, SLTM, SMAD7, SMARCA4, SMARCD3, SMCO2, SMO, SMOC2, SMTN, SNED1, SNX21, SNX33, SOCS6, SORBS3, SORCS3, SP5, SPACA6, SPAG4,
SPATA6, SPEG, SPOCK3, SPON1, SRBD1, SRC, SRGAP3, SRRM3, SRXN1, SSBP2, SSBP4, SSC5D, SSTR2, ST3GAL2, ST3GAL5, ST6GALNAC6, STAB1, STARD9, STAT2, STAT4, STAT5B, STAT6, STATH, STK11, STON1,
STRAP, STRIP1, STUM, STX2, STX7, STXBP1, SULF1, SUPT20H, SV2A, SVEP1, SYAP1, SYDE1, SYF2, SYMPK, SYNGAP1, SYNGR1, SYPL2, SYTL4, TAFA5, TAFAZZIN, TBC1D17, TBC1D2B, TBC1D3H, TBC1D3L, TBKBP1,
TBX18, TBX19, TBX2, TCEA2, TCEAL1, TCEAL7, TCF12, TCF7L1, TCIRG1, TDRD10, TDRP, TEAD2, TFG, TGFB1I1, THAP3, THBS3, THOC5, THOP1, THPO, TICRR, TIE1, TJAP1, TLCD5, TLE2, TM6SF2,
TMED10, TMEM131L, TMEM132B, TMEM150A, TMEM161A, TMEM176A, TMEM181, TMEM200B, TMEM240, TMEM245, TMEM255B, TMEM263, TMEM44, TMEM59L, TMEM91, TMEM94, TMSB4X, TMTC1, TMX4, TNFRSF14, TNRC6A, TNS2, TP63, TPM2, TRAM2,
TRANK1, TRDMT1, TRIM3, TRIP10, TRO, TRPC1, TRPC4AP, TRPC5OS, TRPC6, TSHZ3, TSNAXIP1, TSPAN4, TTBK2, TTC17, TTC23, TTC3, TTC7B, TTLL3, TTYH2, TUBG2, TULP3, TWIST1, TWIST2, TXNDC9, UBE2E2,
UBE3B, UBQLNL, UIMC1, ULK1, UNC13B, UNC45A, UPP2, UQCC6, USF1, USO1, USP11, USP20, USP21, USP25, USP35, USP54, VAMP5, VIM, VIPR2, VKORC1, VNN3P, VRK2, VWA5A, WDR1, WDR19,
WDR54, WDR59, WDR86, WHRN, WNK2, WNT6, WWC2, WWTR1, XBP1, XRCC3, XRN2, XRRA1, YAP1, YPEL4, YTHDF1, YY1AP1, ZC3H6, ZCCHC18, ZCCHC24, ZCCHC8, ZDHHC19, ZEB1, ZFTA, ZMYM2, ZMYND11,
ZNF264, ZNF266, ZNF276, ZNF280A, ZNF333, ZNF34, ZNF343, ZNF423, ZNF467, ZNF496, ZNF512, ZNF558, ZNF606, ZNF608, ZNF618, ZNF644, ZNF676, ZNF680, ZNF76, ZNF783, ZNF83, ZSCAN18, ZSWIM8, ZYX
